# neurotransmitter loading into synaptic vesicle (GO:0098700)

Organism: Danio rerio
Source: FishEnrichr library GO Biological Process 2018
Set type: genes annotated to a Gene Ontology biological process

Genes (9):
si:dkey-126h10 slc17a6a slc17a6b slc17a7a slc17a7b slc17a8 slc18a1 slc18a2 slc32a1
